Organism: Homo sapiens
Source: miEAA, miRWalk GO mature

microRNAs (19):
hsa-miR-340-3p hsa-miR-128-3p hsa-miR-93-5p hsa-miR-96-5p hsa-miR-484 hsa-miR-17-5p hsa-miR-615-3p hsa-miR-92b-3p hsa-miR-324-5p hsa-miR-196a-5p hsa-miR-193b-3p hsa-miR-423-5p hsa-miR-181d-5p hsa-miR-589-5p hsa-miR-181a-5p hsa-miR-186-5p hsa-miR-148b-3p hsa-miR-331-3p hsa-miR-122-5p

microRNA set: GO0004082 bisphosphoglycerate mutase activity
